# 3'-5' exonuclease activity

Organism: Rattus norvegicus
Source: Gene Ontology annotations
Aspect: molecular function
Evidence codes: IBA biological aspect of ancestor; IEA electronic annotation; ISO sequence orthology; ISS sequence or structural similarity

Catalysis of the hydrolysis of ester linkages within nucleic acids by removing nucleotide residues from the 3' end.

Genes annotated directly (11):
- Apex1 (apurinic/apyrimidinic endodeoxyribonuclease 1): enables, ISS; ISO
- Eri1 (exoribonuclease 1): enables, ISS; IEA; ISO
- Exd1 (exonuclease 3'-5' domain containing 1): enables, IEA
- Exosc10 (exosome component 10): enables, IEA
- Mre11 (MRE11 double strand break repair nuclease): enables, ISS; ISO
- Pold1 (DNA polymerase delta 1, catalytic subunit): enables, ISO
- Polg (DNA polymerase gamma, catalytic subunit): enables, ISO
- Rad50 (RAD50 double strand break repair protein): contributes to, ISS; ISO
- Rexo2 (RNA exonuclease 2): enables, ISS; ISO
- Trex2 (three prime repair exonuclease 2): enables, IEA
- Trir (telomerase RNA component interacting RNase): enables, IEA; IBA; ISO

Genes annotated directly: enables, IEA; ISO (5):
Aplf Exd2 Rexo4 Trex1 Wrn

Further genes annotated to more specific terms (42):
- Apex2 (apurinic/apyrimidinic endodeoxyribonuclease 2)
- Apex2l1 (APEX nuclease (apurinic/apyrimidinic endonuclease) 2-like 1)
- Cnot1 (CCR4-NOT transcription complex, subunit 1)
- Cnot2 (CCR4-NOT transcription complex, subunit 2)
- Cnot6 (CCR4-NOT transcription complex, subunit 6)
- Cnot6l (CCR4-NOT transcription complex, subunit 6-like)
- Cnot7 (CCR4-NOT transcription complex, subunit 7)
- Cnot8 (CCR4-NOT transcription complex, subunit 8)
- Dis3 (DIS3 exosome endoribonuclease and 3'-5' exoribonuclease)
- Dis3l (DIS3-like exosome 3'-5' exoribonuclease)
- Dis3l2 (DIS3-like 3'-5' exoribonuclease 2)
- ENSRNOG00000063582
- ENSRNOG00000063954
- ENSRNOG00000064887
- Eri2 (ERI1 exoribonuclease family member 2)
- Eri3 (ERI1 exoribonuclease family member 3)
- Helz2 (helicase with zinc finger 2)
- Isg20 (interferon stimulated exonuclease gene 20)
- Isg20l1 (interferon stimulated exonuclease gene 20 like 1)
- Isg20l2 (interferon stimulated exonuclease gene 20-like 2)
- Isg20l3 (interferon stimulated exonuclease gene 20 like 3)
- Meiob (meiosis specific with OB-fold)
- Myg1 (MYG1 exonuclease)
- Nme1 (NME/NM23 nucleoside diphosphate kinase 1)
- Nme5 (NME/NM23 family member 5)
- Nme7 (NME/NM23 family member 7)
- Nme8 (NME/NM23 family member 8)
- Noct (nocturnin)
- Pan2 (poly(A) specific ribonuclease subunit PAN2)
- Pan3 (poly(A) specific ribonuclease subunit PAN3)
- Parn (poly(A)-specific ribonuclease)
- Pde12 (phosphodiesterase 12)
- Pnldc1 (PARN like ribonuclease domain containing exonuclease 1)
- Pnpt1 (polyribonucleotide nucleotidyltransferase 1)
- Pole (DNA polymerase epsilon, catalytic subunit)
- Polrmt (RNA polymerase mitochondrial)
- Rad9a (RAD9 checkpoint clamp component A)
- Supv3l1 (Suv3 like RNA helicase)
- Tatdn1 (TatD DNase domain containing 1)
- Tatdn3 (TatD DNase domain containing 3)
- Toe1 (target of EGR1, exonuclease)
- Usb1 (U6 snRNA biogenesis phosphodiesterase 1)

Identifier: GO:0008408
Synonyms: 3'-5'-exonuclease activity
Parent terms: is a exonuclease activity
Child terms with annotated genes: 3'-5'-RNA exonuclease activity (32); 3'-5'-DNA exonuclease activity (23)
